negative regulation of angiotensin-activated signaling pathway
Mus musculus, Gene Ontology annotations

Any process that stops, prevents, or reduces the frequency, rate or extent of the angiotensin-activated signaling pathway.

Identifier: GO:0110062
Parent terms: is a negative regulation of G protein-coupled receptor signaling pathway; is a regulation of angiotensin-activated signaling pathway
Regulates: negatively regulates angiotensin-activated signaling pathway
Aspect: biological process
Evidence codes: ISO sequence orthology

Genes annotated directly (1):
- Ppp3ca (protein phosphatase 3, catalytic subunit, alpha isoform): involved in, ISO
